Organism: Homo sapiens
Source: Gene Ontology annotations
Aspect: biological process
Evidence codes: IDA direct assay; IMP mutant phenotype; ISS sequence or structural similarity

Genes annotated directly (20):
- STOX1 (storkhead box 1): involved in, IMP (has input MAPT; happens during mitotic cell cycle process) PMID:22995177
- IL11 (interleukin 11): acts upstream of or within, IDA PMID:7508917
- SPRY2 (sprouty RTK signaling antagonist 2): involved in, IMP PMID:18070883
- ARAF (A-Raf proto-oncogene, serine/threonine kinase): involved in, IDA PMID:19667065
- OSM (oncostatin M): acts upstream of or within, IDA PMID:7508917
- MAD2L2 (mitotic arrest deficient 2 like 2): involved in, IDA PMID:17296730
- IRGM (immunity related GTPase M): involved in, IMP (has input BECN1; has input ULK1) PMID:25891078
- CREBL2 (cAMP responsive element binding protein like 2): involved in, ISS
- CNOT9 (CCR4-NOT transcription complex subunit 9): involved in, IMP PMID:20878056
- IL6 (interleukin 6): acts upstream of or within, IDA PMID:7508917
- BRAF (B-Raf proto-oncogene, serine/threonine kinase): involved in, IDA PMID:19667065
- EGFR (epidermal growth factor receptor): involved in, IMP PMID:20878056
- PDCD10 (programmed cell death 10): involved in, IMP (has input YWHAZ) PMID:20332113
- STK4 (serine/threonine kinase 4): acts upstream of or within, IDA PMID:19962960
- AKT1 (AKT serine/threonine kinase 1): involved in, IDA PMID:19667065
- IP6K2 (inositol hexakisphosphate kinase 2): acts upstream of or within, IDA (has input TTI1; has input TP53; has input TELO2) PMID:24657168; IMP (has input TTI1; has input TP53; has input TELO2) PMID:24657168
- TENM1 (teneurin transmembrane protein 1): involved in, ISS
- RAF1 (Raf-1 proto-oncogene, serine/threonine kinase): involved in, IDA PMID:19667065
- LIF (LIF interleukin 6 family cytokine): acts upstream of or within, IDA PMID:7508917
- TRIM6 (tripartite motif containing 6): involved in, IMP (has input IRF3; occurs in epithelial cell of lung; happens during positive regulation of defense response to virus by host; has input STAT1; occurs in dendritic cell, human) PMID:24882218

Further genes annotated to more specific terms (2):
ERCC6 IFNG

GO term: positive regulation of peptidyl-serine phosphorylation
Any process that activates or increases the frequency, rate or extent of the phosphorylation of peptidyl-serine.
Identifier: GO:0033138
Parent terms: is a positive regulation of protein phosphorylation; is a regulation of peptidyl-serine phosphorylation
Regulates: positively regulates peptidyl-serine phosphorylation
Child terms with annotated genes: positive regulation of peptidyl-serine phosphorylation of STAT protein (2)
